Organism: Arabidopsis thaliana
Source: miEAA, miRBase Seed family mature

microRNAs (1):
- ath-miR5658

microRNA set: UGAUGAU
